GO term: monoatomic cation transport
Species: Bos taurus
Database: Gene Ontology annotations
Description: The directed movement of a monoatomic cation, into, out of or within a cell, or between cells, by means of some agent such as a transporter or pore. Monatomic cations (also called simple cations) are positively charged ions consisting of exactly one atom.
Identifier: GO:0006812
Parent terms: is a monoatomic ion transport
Child terms with annotated genes: metal ion transport (521); monoatomic cation transmembrane transport (574)
Aspect: biological process
Further genes annotated only to more specific terms: 614
Evidence codes: IBA biological aspect of ancestor; IEA electronic annotation; IMP mutant phenotype; ISS sequence or structural similarity

Genes annotated directly (4):
- CHRNB1 (cholinergic receptor nicotinic beta 1 subunit): involved in, ISS; IEA
- CNGA1 (cyclic nucleotide gated channel subunit alpha 1): involved in, IMP PMID:24164424
- PANX2 (pannexin 2): involved in, IEA; IBA
- PANX3 (pannexin 3): involved in, IEA; IBA

Genes annotated directly: involved in, IEA (37):
- CALHM1 (calcium homeostasis modulator 1)
- SLC30A10 (solute carrier family 30 member 10)
- SLC9A6 (solute carrier family 9 member A6)
- SLC9C1 (solute carrier family 9 member C1)
- SLC9A2 (solute carrier family 9 member A2)
- SLC30A1 (solute carrier family 30 member 1)
- SLC30A9 (solute carrier family 30 member 9)
- SLC30A2 (solute carrier family 30 member 2)
- SLC9B1 (solute carrier family 9 member B1)
- SLC9A8 (solute carrier family 9 member A8)
- SLC30A8 (solute carrier family 30 member 8)
- SLC9B2 (solute carrier family 9 member B2)
- CNGB3 (cyclic nucleotide gated channel subunit beta 3)
- SLC9A5 (solute carrier family 9 member A5)
- SLC9D1 (solute carrier family 9 member D1)
- SLC30A4 (solute carrier family 30 member 4)
- SLC9A3 (solute carrier family 9 member A3)
- ATP7A (ATPase copper transporting alpha)
- PANX1 (pannexin 1)
- SLC30A3 (solute carrier family 30 member 3)
- GRIN1 (glutamate ionotropic receptor NMDA type subunit 1)
- SLC41A3 (solute carrier family 41 member 3)
- SLC9A9 (solute carrier family 9 member A9)
- HCN4 (hyperpolarization activated cyclic nucleotide gated potassium channel 4)
- SLC9A7 (solute carrier family 9 member A7)
- LOC518911 (sodium/hydrogen exchanger 2)
- A0AAA9TVX6
- CNGB1 (cyclic nucleotide gated channel subunit beta 1)
- SLC41A1 (solute carrier family 41 member 1)
- TMEM63C (transmembrane protein 63C)
- SLC30A7 (solute carrier family 30 member 7)
- SLC41A2 (solute carrier family 41 member 2)
- ATP7B (ATPase copper transporting beta)
- SLC30A5 (solute carrier family 30 member 5)
- SLC30A6 (solute carrier family 30 member 6)
- SLC9A4 (solute carrier family 9 member A4)
- SLC9A1 (solute carrier family 9 member A1)
